microRNA set: TRIM36
Species: Homo sapiens
Database: miEAA, NPInter mature

microRNAs (2):
hsa-miR-155-3p, hsa-miR-26b-3p
